Disease: Damseh-Danson neurodevelopmental disorder
Species: Mus musculus
Database: Alliance of Genome Resources disease annotations
Description: An autosomal recessive intellectual developmental disability that is characterized by global developmental delay apparent from infancy and that has material basis in homozygous or compound heterozygous mutation in the SNX27 gene on chromosome 1q21.
Identifier: DOID:0051092
Synonyms: NEURODEVELOPMENTAL DISORDER WITH SEIZURES, ABSENT LANGUAGE, AND BEHAVIORAL ABNORMALITIES
Parent terms: is a autosomal recessive intellectual developmental disorder
Evidence codes: IEA electronic annotation

Associated genes (1):
- Snx27 (sorting nexin family member 27): implicated via orthology, IEA based on SNX27 (Hsa)
